regulation of cellular respiration
Mus musculus, Gene Ontology annotations

Any process that modulates the frequency, rate or extent of cellular respiration, the enzymatic release of energy from organic compounds.

Identifier: GO:0043457
Parent terms: is a regulation of generation of precursor metabolites and energy
Regulates: regulates cellular respiration
Child terms with annotated genes: negative regulation of cellular respiration (12); positive regulation of cellular respiration (24); regulation of aerobic respiration (35)
Aspect: biological process
Evidence codes: IDA direct assay; IEA electronic annotation; IMP mutant phenotype; ISO sequence orthology; ISS sequence or structural similarity

Genes annotated directly (8):
- Pik3ca (phosphatidylinositol-4,5-bisphosphate 3-kinase catalytic subunit alpha): acts upstream of or within, IMP PMID:24691033
- Trex1 (three prime repair exonuclease 1): acts upstream of or within, IMP PMID:28069950
- Prdm16 (PR domain containing 16): involved in, IDA PMID:17618855; IDA PMID:18483224
- Slc25a23 (solute carrier family 25 (mitochondrial carrier; phosphate carrier), member 23): acts upstream of or within, IMP PMID:23344948
- Pnpt1 (polyribonucleotide nucleotidyltransferase 1): involved in, IMP PMID:16966381; IMP PMID:20691904
- Prkaca (protein kinase, cAMP dependent, catalytic, alpha): involved in, ISO
- Cisd1 (CDGSH iron sulfur domain 1): acts upstream of or within, IMP PMID:17376863
- Stard7 (StAR related lipid transfer domain containing 7): involved in, IDA PMID:28401922; IDA PMID:32071354; ISS; IEA; 1 more

Further genes annotated to more specific terms (51):
- Mlxipl (MLX interacting protein-like)
- Chchd4 (coiled-coil-helix-coiled-coil-helix domain containing 4)
- Ifnlr1 (interferon lambda receptor 1)
- Opn3 (opsin 3)
- Sirt3 (sirtuin 3)
- Tnf (tumor necrosis factor)
- Mfn2 (mitofusin 2)
- Ppif (peptidylprolyl isomerase F (cyclophilin F))
- Iscu (iron-sulfur cluster assembly enzyme)
- Arl2 (ADP-ribosylation factor-like 2)
- Ide (insulin degrading enzyme)
- Park7 (Parkinson disease (autosomal recessive, early onset) 7)
- Oas1d (2'-5' oligoadenylate synthetase 1D)
- Macroh2a1 (macroH2A.1 histone)
- Oas1f (2'-5' oligoadenylate synthetase 1F)
- Coxfa4l2 (cytochrome c oxidase associated subunit FA4L2)
- Cbfa2t3 (CBFA2/RUNX1 translocation partner 3)
- Pde2a (phosphodiesterase 2A, cGMP-stimulated)
- Ifnar1 (interferon (alpha and beta) receptor 1)
- Abcd1 (ATP-binding cassette, sub-family D member 1)
- Oas1e (2'-5' oligoadenylate synthetase 1E)
- Myog (myogenin)
- Ak4 (adenylate kinase 4)
- Nupr1 (nuclear protein transcription regulator 1)
- Pink1 (PTEN induced putative kinase 1)
- Akt1 (Akt serine/threonine kinase 1)
- Gm58354 (predicted gene, 58354)
- Dnajc15 (DnaJ heat shock protein family (Hsp40) member C15)
- Myc (Myc proto-oncogene, bHLH transcription factor)
- Uqcc2 (ubiquinol-cytochrome c reductase complex assembly factor 2)
- Ifng (interferon gamma)
- Trap1 (TNF receptor-associated protein 1)
- Oas1h (2'-5' oligoadenylate synthetase 1H)
- Trpv4 (transient receptor potential cation channel, subfamily V, member 4)
- Slc25a33 (solute carrier family 25, member 33)
- Fmc1 (formation of mitochondrial complex V assembly factor 1)
- Tefm (transcription elongation factor, mitochondrial)
- Il4 (interleukin 4)
- Oas1a (2'-5' oligoadenylate synthetase 1A)
- Apoc3 (apolipoprotein C-III)
- Prelid1 (PRELI domain containing 1)
- Nop53 (NOP53 ribosome biogenesis factor)
- Actn3 (actinin alpha 3)
- Tmem135 (transmembrane protein 135)
- Rhoa (ras homolog family member A)
- Oas1c (2'-5' oligoadenylate synthetase 1C)
- Atp7a (ATPase, copper transporting, alpha polypeptide)
- Shmt2 (serine hydroxymethyltransferase 2 (mitochondrial))
- Vcp (valosin containing protein)
- Etfrf1 (electron transfer flavoprotein regulatory factor 1)
- Il10rb (interleukin 10 receptor, beta)
